# intermediate stratum of SC

Organism: Mus musculus
Source: Enrichr library Allen Brain Atlas
Set type: genes expressed above or below the brain average in a brain structure
Resource: http://www.brain-map.org/

Up-regulated or higher (301):
Abcb4, Abo, Acer3, Ccr10, Actbl2, Actn2, Adam28, Adcy7, Adh4, Adra2b, Aldob, Aldoc, Amigo2, Angpt4, Angptl6, Ankk1, Ap1s2, Arid1b, Asgr2, Atp13a5, Atp7b, Axin2, Bend6, Bnc2, C10ORF107,
C10ORF71, C19ORF66, C1ORF162, C1ORF53, C2cd4c, C8ORF76, Cachd1, Calcrl, Casp8, Catsperb, Cd3g, Cd83, Cdc25c, Cdh19, Cdh5, Cdkl1, Chrm2, Chrna3, Chrna9, Chrnb3, Cnmd, Cntln, Col16a1, Cop1, Cpeb2,
Cplx3, Crybb3, Cst8, Cubn, Cxxc4, Cygb, Cyp17a1, Cyp7a1, Cysltr2, Ddo, Dnajb7, Dnajc5b, Dock7, Dop1a, Dpp4, Dydc1, Dzip3, Edem3, Edn1, Ednra, Efcab5, Efhc1, Egflam, Eif4ebp2, Elp4,
Epha10, Epha8, Ephb1, Ephb3, Ephx3, Errfi1, Exd1, Fam151b, Fam162b, Fam180a, Farp1, Fbxl7, Fsip2, Fxyd3, Gabrr1, Gabrr2, Gjb6, Gli3, Glra3, Gna13, Gpr33, Gpr55, Gtf3a, Hdac10, Icmt,
Ifna4, Ifngr2, Igfals, Igsf3, Igsf6, Il33, Irx2, Kat2b, Kcnd3, Khdrbs2, Kif6, Klf2, Krt36, Krt6b, Krt71, Krt81, Lef1, Lims2, Lmf1, LOC102723903, Lpxn, Lrrc3c, Lrrtm2, Ltbp3, Ly6g6d,
Ly75, Ly86, Lypd4, Lypd6, Lypd6b, Mab21l1, Mcm4, Meox1, Hgf, Mill2, Minpp1, Mmp27, Mmp28, Morn2, Mpl, Mrc1, Mthfs, Mtus2, Nbas, Ndc80, Nek3, Neto2, Neurl2, Neurod4, Nova1,
Npas1, Npnt, Nr1h3, Nr2e1, Nrk, Ocm, Oplah, Or10p1, OR11A1, Or13j1, OR1L6, OR1S1, Or4n5, Or51i2, Or6a2, Or6n1, OR7C1, Osbpl9, Otop2, Otx2, Pak4, Pam, Pank2, Pcdh18, Pcdhb16,
Pcdhga2, Pdcd1, Pdcl2, Pde3a, Pde8a, Pex7, Pfas, Pfkfb1, Pglyrp1, Phf2, Phldb2, Pi15, Pigh, Pigl, Pirb, Pitx2, Pkhd1, Pkib, Plac8l1, Plcb4, Plekhn1, Plscr5, Poldip3, Polq, Pou4f1,
Ppp3r2, Prex2, Prg2, Prkag3, Prkd1, Prpf4, Prps1l1, Prss41, Prx, Ptchd3, Ptpmt1, Pyroxd2, Qrich2, Ramp1, Rasgrp2, Rasl12, Rfx6, Ripor3, Rnase11, Rnase12, Rnf111, Rpl27, Rptn, S100a6, Samd11,
Sema3f, Sema4d, Sema6a, Slc11a1, Slc12a5, Slc13a3, Slc25a29, Slc2a2, Slc2a9, Slc5a12, Slc5a8, Slc6a20b, Slc7a13, SLCO1B3, SLFN12L, Smarcd3, Smpdl3b, Sox14, Sp1, Spag5, Spata22, Specc1, Spo11, Sprr3, Srd5a1,
Srpk3, Stag2, Stat5a, TAS2R16, Tbc1d25, Tceal7, Tcf7l2, Tfap2b, Tfap2e, Tgm5, Thbs2, Tigd2, Tktl2, Tlcd2, Tmbim4, Tmem132c, Tmem39a, Tpd52l1, Traf4, TRIM6-TRIM34, Tssk2, Ttc36, Tut4, Txndc8, Ube2e1,
Ube2l6, Ube2t, Ubqln2, Ugt3a1, Vamp1, Vamp4, Vamp7, Vezf1, VN1R4, Vsig10l, Vtn, Vwa5b2, Vwc2, Wasf3, Wdr73, Wwtr1, Xpnpep2, Yes1, Zfp37, Zfp462, Zfp467, Zfpm2, ZNF205, ZNF726, ZNF778,
ZNF780B

Down-regulated or lower (300):
Abcd4, Abhd12b, Abhd2, Abhd5, Acads, Accs, Acp2, Actn4, Adh7, Adi1, Adm, Agfg2, Aimp2, Aldh1l2, Als2, Ankmy2, Anxa7, Ap4m1, Apoc2, Appbp2, Arf3, Arhgdia, Arl4a, Ascc2, Atg4a,
Atp11b, B3gnt8, Bag2, Bbs7, Bcl2l2, Bcorl1, Bhlha15, Bid, Bub1, C14ORF180, C16ORF92, C17ORF70, C19ORF25, C19ORF43, C19ORF47, C1ORF35, C1ORF85, C1qtnf6, C3ORF38, C5ORF30, C8ORF37, Ca12, Carm1, Cass4, Cbr1,
Ccn4, Cd8b1, Cdc34, Cdc42bpg, Cdyl2, Cetn2, Cfap263, Chchd5, Chchd6, Cln3, Clptm1l, Cnot1, Cnot6l, Col19a1, Col2a1, Col4a2, Col9a1, Comt, Coq8b, Cotl1, Crb2, Creb3l3, Crh, Crim1, Crtc2,
Csrnp2, Cxcl10, Cyp51, Dcdc2a, Ddah2, Dhcr7, Dhrs11, Dhrs7, Dlx1, Dnaja4, Dnajb11, Dnajb4, Duoxa1, E2f2, Ears2, Ech1, Eddm3b, Eefsec, Egln2, Egr4, Eif2s1, Eif4a3, Emd, Eno4, Enox2,
Entpd5, Epm2aip1, Erlin2, F2, Fabp5, Fam162a, Fam53a, Fbxo8, Fdft1, Fem1a, Fgd2, Fhad1, Fis1, Gask1a, Gba2, Gcc2, Gimap8, Glce, Glo1, Gls, Gng11, Gtf2a1, Gtf2h2, Gtf3c5, Ppox,
Hdac6, Hinfp, Homer2, Hook3, Hsd17b13, Hsd3b7, Hsf2, Ikzf3, Il34, Ilkap, ISY1-RAB43, Itgb5, Itih5, Kcnmb4, Kcnv2, Kifc1, Klhl15, Kmt5c, Kras, Larp1, Lcmt1, Lins1, Lman2l, Lmbr1l, Lmbrd1,
Lmo7, Manbal, Mapkap1, Mapre1, Marveld2, Mcee, Mcrs1, Mettl6, Mical2, Mpnd, Mrpl12, Mrpl32, Mrps12, Mrps2, Mrps23, Mrps28, Mms19, Mybpc3, Myh4, Myo5b, Mypn, N4bp2l1, Naa16, Nab1, Ncstn,
Ndst1, Negr1, Neurod1, Nfil3, Nfu1, Nmb, Nol11, Nol3, Nr2f1, Nsmce1, Ntsr1, Nucb2, Nuf2, Olfml2b, Oma1, Osgin1, P4ha2, Paics, Pan3, Pax6, Pcgf6, Pcmtd1, Pecr, Pex5, Pfdn2,
Phf23, Plbd1, Plod2, Plxna2, Pnpo, Pnrc2, Polr2b, Prelid3b, Prkca, Prkci, Proz, Ptgr2, Rab22a, Rab3b, Rabl2, Rala, Rassf7, Rcn1, Retreg1, Rexo2, Rin2, Riox2, Rmnd1, Rnf115, Rnf121,
Rnf167, Rnps1, Rpl18a, Rpn1, Rps13, Rps19, Rps6kl1, Rreb1, Ryr1, Sdc2, Sdk1, Sec63, SERPINA1, Setd5, Wbp4, Sfrp2, Sh3bp5l, Slc25a35, Slc26a8, Slc33a1, Slc41a3, Slc68a1, Slc7a1, Smg5, Snrnp27,
Sorbs2, Spryd4, Srbd1, Stc1, Stk4, Syt4, Tbck, Tbrg4, Terf1, Thop1, Thra, Tm6sf1, Tmed4, Tmeff1, Tmem237, Tmem39b, Tmem79, Tmem9b, Tmlhe, Tnk1, Tomm6, Top3b, Tor1a, Lcp1, Tpp1,
Trappc2l, Trappc5, Trh, Trmt5, Trmt6, Trp53inp1, Tspan33, Ttl, Txn1, Ube2a, Ufsp1, Uggt2, UGT1A3, Uso1, Vash1, Vat1, Vps37c, Vps54, Vps72, Yap1, Ybx1, Zfand5, Zfp148, Zfp42, Zmat5
